Disease: arthrogryposis multiplex congenita-3
Species: Caenorhabditis elegans
Database: Alliance of Genome Resources disease annotations
Description: An arthrogryposis multiplex congenita that is characterized by decreased fetal movements, hypotonia, variable skeletal defects, including clubfoot and scoliosis, and delayed motor milestones with difficulty walking and that has material basis in homozygous or compound heterozygous mutation in the SYNE1 gene on chromosome 6q25.
Identifier: DOID:0080979
Synonyms: AMC3; AMCM; arthrogryposis multiplex congenita 3, myogenic type; arthrogryposis multiplex congenita, myogenic type
Parent terms: is a arthrogryposis multiplex congenita
Evidence codes: IEA electronic annotation

Associated genes (1):
- anc-1 (Calponin-homology (CH) domain-containing protein;KASH domain-containing protein;Nuclear anchorage protein 1): implicated via orthology, IEA based on SYNE1 (Hsa)
